# alpha-beta T cell differentiation

Organism: Rattus norvegicus
Source: Gene Ontology annotations
Aspect: biological process
Evidence codes: IEA electronic annotation; ISO sequence orthology; ISS sequence or structural similarity

The process in which a precursor cell type acquires the specialized features of an alpha-beta T cell. An alpha-beta T cell is a T cell that expresses an alpha-beta T cell receptor complex.

Genes annotated directly (4):
- Ptcra (pre T-cell antigen receptor alpha): involved in, ISS; ISO
- Abl1 (ABL proto-oncogene 1, non-receptor tyrosine kinase): acts upstream of or within, ISO | involved in, IEA
- Anxa1 (annexin A1): involved in, ISO
- Abl2 (ABL proto-oncogene 2, non-receptor tyrosine kinase): acts upstream of or within, ISO | involved in, IEA

Genes annotated directly: acts upstream of or within, ISO (7):
Lef1, Rorc, Rpl22, Bcl11b, Blm, Braf, Tcf7

Further genes annotated to more specific terms (75):
Armc5, Ascl2, Atf2, Atp7a, Batf, Bcl2, Bcl3, Cd1d1, Cracr2a, Ctsl, Entpd7, Eomes, Fosl2, Foxp1, Foxp3, Fut7, Gata3, Gpr18, Gpr183, Hmgb1, Icos, Icoslg, Ifitm2, Ifitm3, Ifng,
Il10, Il12b, Il18r1, Il21, Il4, Il6, Il6r, Irf1, Irf4, Itk, Kctd9, Kmt2a, Ly9, Men1, Mtor, Myb, Ncor1, Nfkbiz, Nkx2-3, Otud5, Pax1, Pdp2, Pik3r1, Pla2g2d, Psap,
Psmb11, Ptger4, Rc3h1, Rc3h2, Relb, Rhoa, Rora, Rsad2, Satb1, Sema4a, Slamf6, Spn, Stat1, Stat3, Stat4, Stat6, Syk, Tbk1, Tbx21, Tmem98, Tnfsf8, Tox, Txk, Zap70, Zbtb7b

Identifier: GO:0046632
Synonyms: alpha-beta T lymphocyte differentiation; alpha-beta T-cell differentiation; alpha-beta T-lymphocyte differentiation
Parent terms: is a T cell differentiation; is a alpha-beta T cell activation
Child terms with annotated genes: NK T cell differentiation (9); alpha-beta intraepithelial T cell differentiation (1); alpha-beta T cell lineage commitment (18); beta selection (3); CD4-positive, alpha-beta T cell differentiation (60); CD8-positive, alpha-beta T cell differentiation (11)
